Organism: Homo sapiens
Source: Harmonizome dataset Pathway Commons Protein-Protein Interactions
Set type: interacting protein
Association: protein-protein associations from low-throughput or high-throughput protein-protein interaction data
Measurement: association by data aggregation

Genes (691):
EFNA3 AKT1S1 PRKCD FNBP1L SEPTIN11 VAC14 DUSP3 PLK1 RAP1A PLIN3 LAMP1 PDS5B VAMP7 ZWILCH DYNC1H1 RACK1 NUAK1 ACVR2B ABL2 SFN CAMKK2 CYFIP2 MAPK1 PLEKHA5 PRKCG
LIMK2 RAB6A VAV3 UBC MST1R TRRAP SNX12 YWHAZ BLOC1S5 SNX5 EHD4 HNF4A FGD4 VPS16 MYH9 PIK3R1 HSPA5 CHD3 EPS8L2 WASF2 SPECC1L SMC3 CDK2 RAC1 TRAPPC3
SEC22B RAB9A ITGB1 ARF4 CHMP5 VPS4B ACTN4 ARL8A TIAM1 KLC1 ULK3 RASA1 CDC42BPB GIGYF2 PLEKHF2 TEC SEPTIN10 MAD2L1 GOPC CSNK1A1 KRT1 MAPRE1 JAK1 SNX1 PRKAB1
ANXA5 VPS35 PAK4 CLDN4 RASL11A FHL2 VPS4A ERLIN1 VPS25 ATP6V1D SLC30A9 PDS5A GRK2 RAB17 MAPK14 TLN2 EGFR STXBP2 SOS1 CENPV TYK2 GNAI1 RAP2B TBKBP1 IQGAP2
CHMP1A VPS18 TXN CYTH3 GOLPH3 DOCK1 ABR SHB AP1G1 STAT3 PDPK1 LRRC59 PTK6 ANKRD11 USE1 LGR5 HNRNPK PDCD6 RAB19 RAB5A EHD1 EFNA4 STARD5 GAK IQGAP3
MOSPD2 SCARB2 CDC5L SMAD4 CAMK2A SNF8 GOSR1 CFL1 RAB11B TRAF2 ITGB5 SIGMAR1 BCAP31 USP9X INPPL1 SNPH MAPK8IP3 NLK CPNE1 CPNE3 ADAP1 GDI2 RANBP1 ANXA11 IGF1R
KLC2 NAPG CYTH2 ZWINT GPRC5A DYNC1LI2 ITGB3 STX16 EXOC3 MAPK9 IRAK1 SEL1L UCHL3 PSME2 SLC3A2 ALK SYNJ2BP PPP1CB TNFAIP1 XPO4 MAPK3 RABL6 RACGAP1 OSBP TRIM28
HRAS SMC1A MTOR KIF5B AP2M1 VPS29 RIF1 FASTKD4 VTI1A EPS8L3 DYNC1I2 MCM2 IST1 ROCK2 SNX14 ASPSCR1 TAP2 AURKB CSE1L PLEKHA2 SCAMP1 ITGAV SYK EIF2D AURKA
RABAC1 RAB14 TP53BP2 GNB1 FES ATP6V0D1 EXOC7 DNM2 GAA MELK HSP90AA1 ASAH1 FGR CKAP5 TRAPPC4 SRC ARCN1 ATM STX12 ATP6V1E1 COG3 IQGAP1 PRKAG1 AZI2 RPS6KA1
PKN2 FRMPD3 NCKAP1 SDF4 HCFC1 RAN RSF1 RABEP1 XPOT BTK HSPD1 BLK GSN PPP4R3A NUDT9 WASL NSF KIF2A BRAF PLEKHG3 APC SNX13 FYN CTNNA1 VPS51
CDH1 ARL6IP1 ITK DOK1 SCAMP3 BET1 ATXN10 LIN7C EPHB4 AKT2 SLC25A3 CADPS2 USH1C COPB2 GAB1 COMMD3 PHKG2 STK16 VAMP3 COPE GRB2 MAP3K2 NCAPG NUDC SLC25A33
RBL1 TLN1 AGK SYNE2 NRAS SMAD2 DIDO1 SNX2 STOML2 PLEK2 HSPB1 PTK2B TXLNG SACM1L SEPTIN14 VPS28 SMC4 RHOB ARAP3 RIPK2 CDK5 STK4 EXOC6 ANXA9 DNAJA3
ECSIT ATP6V1C1 BAZ1B STAG1 GLYR1 EFNA5 TXLNA ARF6 PPP1R9B ABL1 VAV2 STXBP3 AHNAK NRBP1 ARHGAP35 MAPK15 EPHB1 LRP10 PEX19 CSNK1G2 DCTN3 RTN3 RPS6KA4 MAP2K4 PLEKHH1
PDCD4 HSPA8 ANXA1 ATP5F1B AKT3 RANGAP1 SCFD1 UNC93B1 ARHGEF4 LGMN PDCD6IP TBK1 VTA1 GNAI3 MAP2K3 KRT5 SNAP23 DOCK6 HSPA9 USP8 VPS33A SPTBN1 HNRNPF IPCEF1 PITPNB
RAB8A GOSR2 PPM1A CHP1 RAB5B AP1M2 OSBPL10 KIF4A PIK3C2A DGKK DIAPH1 RHOT2 RAP1GDS1 SHC1 WASHC2A EXOC5 ANXA2 CBL HTT CALR UBE4A TGFBR1 STAM TNK2 ERGIC1
SGK3 PIK3C2B EIF2B4 SCFD2 CCDC50 CISD2 RRAS2 FLNB NIBAN2 CSNK2A2 RHOC MERTK CSNK1E S100A11 ERLIN2 RAB10 ZFYVE1 UHRF1 SKP1 KRT17 EEF1A1 PHB1 INSR DGKQ RIMS1
FER PTPN11 MAP4K2 CTNNB1 CAV1 ARAP1 MAPKAPK3 PRKD2 LYN CSNK1G3 DST RAB43 RAB3GAP1 CYTH1 VPS26A ARF1 PIP4K2C NGEF TFRC ACP1 CDH5 PIN1 TM9SF1 EFNB1 ARHGEF10L
GATAD1 PPP1CA PTP4A1 ATP6V1C2 ACAD11 CLTC VPS33B PLA2G4A ACAP2 MAPK8 PRKAA1 XPO7 EPHB2 SCAMP2 LRCH4 SLA VAPB KIF20B ILKAP GRIPAP1 ABI2 GNAS CAMK2D GBF1 TRIM29
RHOT1 TUBB ARHGAP8 NSMCE3 SLC25A5 MAP4K5 VPS36 BLOC1S6 STX18 PTK2 NUP50 STX4 EFNA2 STEAP3 AIDA RAB33B EXOC8 UBB CDIPT EIF2B1 RINT1 CDK1 MAP3K1 PIK3R2 CNPY3
BAZ1A EPB41L2 BCAR1 KLC4 KIF1A CDC42 CHMP1B TANK ANXA7 AP2S1 EEF2 TOM1 ANXA4 TRIM24 SCP2 RAB2A STX3 ARL2 CDK12 RAB1A ELMO3 YWHAE EPHB3 SEPTIN8 ANXA3
MYO7B VIPAS39 RAB21 STX5 DNMBP CBLB ATP6V1B2 HSP90AB1 PSEN1 SEC61A1 KPNA3 PHB2 EXOC1 MVP ABI1 TJP1 PLEC MAPK7 ATP2A2 IKBKE PLS1 RMND1 PLA2G4B EIF2B2 CDK3
SNX3 PGAM5 ATP6V1A NEK9 HSPA1B PRKAR2A TJP2 HLA-C PTPN1 TPX2 EPHA7 EXOC4 DOCK5 RABL3 ANXA6 ATG5 RALB DCTN2 URGCP CDK9 FRK CHMP2A ZFPL1 VPS37B EPS15
STX17 KIFC1 SFT2D3 CASK CSNK1G1 MAP4K3 HCK COPB1 SEPTIN9 CSK PXN SWAP70 CAB39 CSNK1A1L PPP2CA RAB23 BCAR3 RHOA KPNB1 ERGIC3 TMED10 ARL1 RAPGEF4 LIMK1 PPP5C
PKM RAB5C SEC31A PPP1R7 EFNA1 RBX1 EIF2B5 MYOF RAB13 GNAI2 TAP1 SEC61B BCAP29 CKAP4 DNAJA1 DNAJA2 CANX KRT14 STAMBPL1 HOOK1 CNN2 RPS6KA6 SEC23A EPHA5 ITGA3
JUP CSNK1D VASP FLOT1 ATG7 RAB35 LMO7 RHEB RANBP17 VAMP8 EXOC2 ATP6V1G1 WEE1 CHD4 RSU1 CACYBP AKT1 SAR1A H2BC7 BMP2K COPG1 SLK EIF2B3 TAGLN2 ADRM1
STAT1 ATR ACOT11 CDK7 RAB7A ZW10 AXL H1-4 ATP6V0C YES1 HGS BRK1 ELAVL1 STARD10 RPS6KA3 LSM7 TUBA1A COG4 PLEKHA7 PIK3CA RALA LCK KRT6A YWHAQ TBC1D4
TNK1 RPS6KA5 COPZ1 CDK17 PRAF2 PKP2 SEPTIN7 BCCIP TNFAIP8 AP2A1 CDK4 ACVR2A ATP6V1H ACVR1 CCND1 SMC2 PRKDC EPS8 HNRNPH1 CDCP1 GNA11 CLTA ADAM10 GOLIM4 WASF1
AP2B1 GSK3B AP3D1 SNX4 APP PITPNA ERBB2 MARK2 BIN1 SEPTIN2 CAMK2B SGK1 MAP3K11 RAB18 CTNND1 VAPA

Gene set: EPHA2
EPH receptor A2. This gene belongs to the ephrin receptor subfamily of the protein-tyrosine kinase family. EPH and EPH-related receptors have been implicated in mediating developmental events, particularly in the nervous system. Receptors in the EPH subfamily typically have a single kinase domain and an extracellular region containing a Cys-rich domain and 2 fibronectin type III repeats. The ephrin receptors are divided into 2 groups based on the similarity of their extracellular domain sequences and their affinities for binding ephrin-A and ephrin-B ligands. This gene encodes a protein that binds ephrin-A ligands. Mutations in this gene are the cause of certain genetically-related cataract disorders.[provided by RefSeq, May 2010] (NCBI Entrez Gene Database, 1969)
Link: http://www.ncbi.nlm.nih.gov/gene/1969
